glutamate catabolic process
Homo sapiens, miEAA, miRPathDB GO Biological process mature

microRNAs (3):
hsa-miR-885-5p, hsa-miR-185-5p, hsa-miR-653-5p
